Organism: Homo sapiens
Source: ChEA3, ENCODE ChIP-seq library
Content: genes bound by the factor in one ENCODE ChIP-seq experiment

Putative targets (1829):
XRN2, RAB5A, MTCH2, DRC9, TRMT13, PIGP, EPB41L5, IDH3G, PIP5K1A, NTSR2, YTHDF1, SCAF4, ALG8, UTP4, RAI14, MAD2L1, CNRIP1, NDUFAF4, RPS11, FLAD1, STOML1, COA4, IFRD2, CTSA, PAAF1,
MRPL45, TUBGCP3, LUC7L2, RPL27, LSS, HMGXB3, IFT38, LSG1, NOL10, ALKBH2, SLC25A33, RAD50, ZFR, HPS1, YBX1, INTU, STARD10, MARS2, NOC3L, ATP6V0C, COX7A2L, NUF2, EEF2K, ZNF785, PDZD8,
SLC36A1, DGKE, NT5DC3, GCC1, SCAMP3, TFB1M, NOC2L, DCP1B, HSPA4, ADAM10, ASPH, SLC35A4, IRS2, ATR, SYCE2, NTHL1, MORC2-AS1, PURB, DUSP2, LRP12, AGTRAP, MRPL30, FBXL13, SLC25A51, BEX4,
UBE2Q2, TSNAX-DISC1, PRPF6, UTP15, SCLY, SIAH2, ARMCX2, RPSA, RRP12, MPV17, KIF15, SMC2, LAGE3, RNFT2, TIGD7, CLN3, TBC1D5, SOWAHC, CENPA, BIRC6, TNPO2, KAT5, PHB2, NIFK, EZH1,
ARRB2, CCDC126, STK25, CLK4, NAGPA, BLCAP, TRIM25, GET3, GMFB, CNOT4, ZNF280C, SLC33A2, PUF60, SH2B3, NRBF2, TNFRSF21, IL4I1, RAB3GAP2, UBE2V2, ADCK5, SLC20A1, SECISBP2, ENC1, RPL31, MCRIP1,
HADH, DENR, DLEU1, PELP1, LRRC58, FAM133B, TAF1, RPS5, DDX55, EPRS1, TMEM108, UBAP2, G3BP1, CENPF, SRRM2, NOL7, ARFGAP3, COXFA4, PARK7, MRPL32, DYRK1B, ITPR1, PFAS, RNF32, PNISR,
LRRC41, ANGPTL2, AFF4, CCAR1, TDG, VPS29, NAMPT, CCNYL1, KIAA0586, NAA15, DIAPH1, NCBP1, NCLN, ETF1, EXOSC5, GALT, PKNOX1, NANP, NARS2, KLHL21, MED28, SNIP1, SHISA3, ZNF207, DNAAF1,
SLC39A11, UTP18, CLCN6, ZNF335, SRSF3, AP4M1, ZNF507, TIGD1, CANX, CASP2, ZC3H15, SPNS1, SNHG1, MACROD1, TM9SF1, ADAR, RPS2, WDR77, MIX23, HMGN3, ENY2, POLD1, TRMT61B, NAGA, RPL35A,
GEMIN7, AASDH, GTF3C6, CCDC86, RBM4, TCEANC, YPEL5, PRKAR2B, SETD6, EMC2, TP53INP1, MDH2, EIF4A3, POLR1E, ARL2, SERP1, DHX33, MAGOHB, DCLRE1C, FOXM1, SNHG7, NUDCD3, TXNL4A, MIR4470, ORC6,
CHD9, SNRNP48, RIDA, RABEPK, DUSP6, DHX40, SPDYA, CCNT2, ATP6V1C1, SMAD2, HCFC2, CNOT9, NUCLEOLIN, APIP, CTNS, FBL, GUSB, SF3A2, RPL22L1, ARMCX1, REV1, PAXBP1, ETV1, NAA50, POLR1C,
GGA2, YIPF3, STAG1, GFM1, TAF10, E2F6, MIR3917, GMCL1, ELL, RRM2B, SMIM11, EARS2, SLC35B2, POP1, HNRNPM, NDC1, SEPTIN10, KIF9, LSM14B, TXNL1, TRAPPC8, SELENOS, WTAP, MTERF2, ZNF33B,
XRCC6, TXNDC16, HDHD5-AS1, POLR3A, ARHGDIA, SF3A3, FBXL5, RPL4, CDK7, KDM1A, BYSL, DHX34, UBE2D4, PSMD9, DPAGT1, COA7, VAPA, CEBPZ, ZBTB10, UTP14A, WDR54, GPR176, CHMP3, BLM, PEDS1,
KIDINS220, SCFD2, EIF5B, ATP5PB, DHRS1, ZNF292, EIF1B-AS1, FDX2, SKA3, UQCRQ, SNHG9, GET4, TIMM44, SLC2A8, GCLC, UBE2B, SNRPA1, ELP3, MARCHF8, TTC33, THUMPD2, MPDU1, AGFG2, UGDH, PRRC2C,
RRP1, CLP1, RPL21P28, PLA2G4C, SPOCD1, RPF2, PINX1, TMEM97, PTDSS1, DZANK1, RLF, RBM28, ARSK, POLR2I, ZNF438, UQCR11, TEN1-CDK3, TRPM7, SREK1, PPIA, SEC61B, POP7, DUSP1, FAHD1, SUPV3L1,
PLEKHH3, MLLT1, COMMD9, CFDP1, MAFG, TSNAX, EIF2A, NDUFA7, OLMALINC, KLF11, SLC39A1, ACAD9, RRS1, SND1, CD320, CALR, ATF1, PRPSAP2, BLOC1S1, UTP11, SETMAR, HADHA, RCL1, CEP83, GPATCH4,
TASOR2, HIGD2A, RSU1, DYRK3, RPL19, NUP50, RAD9A, CTU2, ATPAF2, KIF20A, PWP2, TRIP13, PIP4P1, IPO13, MYBBP1A, IBA57, KLHL12, CNOT6, AIP, HSPA8, PACRGL, ARSG, CD2BP2, AMPD2, EI24,
PUM3, TMEM42, MTHFD2, SRSF6, RNF185, SNHG10, MCCC2, GLT8D1, TCEAL1, AMDHD2, CAMK2D, PUS7, TBCD, LAMTOR2, SLC25A32, TAF1D, LZTFL1, SNRK, CTSD, CKLF, TPP2, NPL, DESI2, SRD5A3, ERP29,
KLHL28, SNX32, GNL3L, NHLRC1, MTR, OSTC, NIP7, RBBP4, ASAP1, ACCS, INTS6L, PPP2R3C, NECAP2, SEC11C, APEX1, CISD2, HSPBAP1, AKT1S1, DNAJB9, MAP1LC3B, RPL11, NUP188, DOHH, HMGCS1, GPALPP1,
TRMT1, PDCD6IP, UBE2D2, EFTUD2, TIAL1, RUNDC3B, RNASEH1-DT, PTRH2, SEPTIN2, HOXD9, IGF2BP3, NLE1, ADAMTS17, ZNF302, DGCR8, SNORD55, FASTKD4, EIF1B, PTPDC1, OSBPL1A, RPL13A, PPP2R3B, PLA2G6, ERLIN2, MBTPS1,
COG8, PSMD7, RPS6, PMM2, POC1A, HADHB, MIEF1, NOL8, MPHOSPH6, HM13, HTRA2, CTSC, MAP4, GRPEL1, OSBPL8, NEU1, VPS8, KLF10, PPIH, MRPL38, BRD9, PLD3, MITD1, MSI2, CALM2,
EIF4H, GPN3, TBCB, NUDT9, ISG20, HNRNPR, PTPN23, INKA2, DNAAF5, TAF4B, RAPGEF3, XPOT, ODC1, VPS35, TIMM8A, ZC3H11A, LTO1, SGO1, SH3GL1, KHDRBS1, ZNF57, ARPC5, PANK3, EIF3K, PNPO,
PVT1, HSF2, FBXW8, SLC38A7, HUS1, RBM15B, SMARCC1, MTERF3, PFN3, PAN3-AS1, MRPL36, LIPG, SMC3, NUDCD1, MIMS1, YWHAG, ZNF75A, SRSF2, ZNF280D, ATP6V0D1, MBD5, WBP2, APOM, RPS6KA5, ZBTB24,
CCNJ, TASP1, CABIN1, MICAL2, TEF, SSBP2, MRPS18C, NUP88, MXD3, STX4, DOLK, FAM76A, GPRASP3, DNAJC9, NAT10, PTPRS, MTAP, USPL1, POLR1F, ELP2, RPA2, PEX3, PDAP1, FEN1, RPS23,
GTF2B, HMOX2, SKIC3, PIAS4, TMEM43, GYG1, ZNF593, RBM18, UQCRH, TUBA1C, GAS5, WDR62, LTV1, GNL3, GRWD1, HNRNPUL2-BSCL2, IFT56, B3GALT6, DPH2, LRPPRC, PRORP, MMAA, USP14, ADAT2, SRD5A1,
DARS1, ABCC4, PI4KA, MIR3175, ULK3, ELK1, FASTKD2, PSME3IP1, SNX5, UHRF2, BRD8, POGLUT1, SNX15, SRRT, BIRC5, ABLIM3, EIF3A, DCK, SLC39A13, RGL1, GEMIN8, RPL22, ESCO1, NT5C, RSBN1,
RHEBL1, MTDH, TRIM33, BUB1B, POLR1A, ZNF815P, NOC4L, ALDH18A1, RBM19, PLIN2, FAM161A, DPP7, IFT57, PCMTD2, CKS1B, APRT, ZNF565, SLC35D4, TREX1, HOXD1, EMG1, CKLF-CMTM1, PAFAH2, ENO1-AS1, SDR39U1,
MILIP, INO80C, PDIA4, DMAC2L, SYNRG, PUSL1, YWHAE, AFMID, AEN, H6PD, NUS1, PALB2, FAM24B, MRPL57, RIOK1, DBI, THOC2, DHDDS, PLK3, HEXA, TIMELESS, HPSE, BRCA1, RFC2, ZBTB11,
TBL1X, NAF1, UTP20, NUP205, GSR, STAM, STYXL1, TMEM165, POLE4, ZNF202, DCTPP1, THAP7, SRRM1, PPP4R3A, COX18, MLF1, DOP1A, ARAP3, TRIM11, PPP1R3C, YAF2, RPIA, AP3S1, INSIG1, SNRPG,
MIR632, ABCA17P, ZP3, ACY1, MIS18BP1, IRF2BPL, CPQ, PEX7, PDE12, PDCD6, NUFIP1, PRDX6, SETDB1, CCDC107, MATR3, SLC38A12, RCCD1, UTP3, EML4, SNX8, FAF1, ARF4, NOLC1, FGGY, PPP3R1,
FUS, ANAPC7, RHBDD1, PRMT3, PIM3, NMRAL1, DNLZ, ZNF706, RPL23AP7, ALCAM, REPIN1, JMY, ZWILCH, LRWD1, VPS50, AP3M2, RAB29, LRRC8D, NOP10, RAB24, SFSWAP, ATP6V1G1, RELB, IFT140, DHX58,
LMTK2, RRAGB, HNRNPA3, LAMTOR1, MRPS35, EIF2B4, DDX41, ZNF33A, PLK1, GLA, FAM161B, ABCB6, CORO7, ALG2, PSME4, PYGB, TMEM186, NUP85, BTBD7, WDR89, DDX20, UBA1, SEH1L, ATP5MK, PAIP2,
OGDH, OSTM1, RRP9, AK2, TIMM10, AUP1, NDUFA11, UBA6-DT, SUV39H2, CFAP251, RCC2, ATP6V1H, NCBP2, RFC1, NPTN, COQ4, ATG5, TMEM126B, FUBP3, PRPF19, SPAST, EEF2, RAD51, CENPP, TIMM9,
NHLRC3, UBXN6, ZNF324, LACTB2, SOCS5, CEP162, HIF1A, RPS28, CHSY1, CISD1, TADA1, BPTF, GOSR2, TOGARAM1, TBCK, ARFIP2, EMC9, NCAPG, CTIF, DHX35, MCEE, ARL2-SNX15, FAM124B, HERPUD1, DUSP23,
LIG3, BEX3, NFE2L2, TRIM44, SNHG5, NADK2, PDK1, ZC3H10, RMRP, ANP32B, TOP3A, PPAT, TMED1, CTSF, WDR6, EEF1B2, ERRFI1, SLC25A46, ATAD2, AP4B1, HAGH, TCOF1, EEF1A1, STOM, ELOVL3,
ATF4, RGS5, C1QTNF2, PUS1, ARFGEF2, CACYBP, MIR4754, QTRT2, PLBD2, PSPH, AHI1-DT, SNORD104, NR1D1, GEMIN4, MIR564, SEC24A, SMG9, PPIB, NRAS, ANAPC13, GATD1, TRMT6, DYNC2I1, RPA1, DHX37,
COX5A, PSMD1, AP5Z1, AMZ2P1, QSOX2, PPAN, THNSL1, TSTD2, RPS13, RNF130, RSPH3, MRPL17, MSTO1, ZNF37A, TATDN2, RAN, RETREG2, KCNAB2, CAPN10, TLE3, DDX18, CC2D1B, KPNA2, TTC27, SLC3A2,
PRDX4, SLC12A9, ZMYND12, VPS37B, DPH6, BRD3OS, SH3BGR, NAT9, VGF, FOSL2, CCDC124, PCBP1-AS1, CEP63, RABL2A, USP16, KIAA1143, ERI1, SPPL3, MLXIP, METAP1D, ILK, CCDC6, PTGES3, KPNA3, ST3GAL1,
SNX19, MINDY2, TXLNG, ANXA6, LIN9, MTHFD2L, SFXN4, PEBP1, LUC7L, WRNIP1, IPO4, IRF9, UBXN1, MAEA, PET117, CD164, PRPF39, FBXO31, SNORA50C, POLI, TOMM20, PSMC4, NEK3, PSMD5, UBR5,
SMPD2, RIOX2, RBMXL1, SHQ1, ADNP2, POGK, LRR1, SPG21, HNRNPF, DHPS, MIEN1, RFC3, KDM6A, DIDO1, MEPCE, NCOA6, OTUD3, PNPT1, ETFA, UCHL3, SNHG8, ALG3, ABHD17B, SNHG20, ARRDC2,
TCN2, SGTA, ST13, SNRPD2, TLE6, ADK, FBXO32, IST1, PA2G4, CCNB1, FPGS, GTPBP4, PTCD2, TMED7, MCOLN1, RANBP1, TRPC4AP, WASHC2C, VPS26C, FBXO33, RPL32, MAK16, DTYMK, HNRNPH2, MEGF9,
U2SURP, XYLB, NFX1, PPID, CYCS, PSMD12, DGAT2, RPS8, COMMD8, LCORL, NPRL3, NUP62, ACOX1, MAP3K14, GMPPA, PDSS1, HENMT1, WASHC5, DDX10, CLUH, NAGK, TRMT61A, CALD1, KIAA0513, GTF2A1,
SEC61A1, PSMA2, EEPD1, RRP8, PTMA, FOXK1, FDXR, STMN1, GTF3C4, TOMM34, EP400P1, LONP1, RBM6, PISD, PDCD11, E4F1, IZUMO4, SNRPE, ARHGDIB, CCDC122, SLC44A1, RRAGA, ZCCHC7, TRIM37, MAP2K7,
UIMC1, PTCD3, NME1-NME2, SRFBP1, SSR3, VRK1, EIF4EBP3, HINFP, MATCAP2, ULK4, TEN1, MAN1B1, OLA1, EIF2S1, MIR132, FNIP1, HDAC2, MCM2, PSMG1, NUP98, NOL6, RPP40, GOLT1B, GRN, ATP6V1D,
EGLN2, CRY1, RFESD, FUNDC2, MTCH1, MC1R, HOXB7, GPSM2, EIF3F, TTC28-AS1, ABHD5, DNAJB12, XRCC5, CSTF3, EIF2B3, UTP25, POLR3F, MIB2, ZNF771, EHD1, LIN54, MRPS27, VAC14, SUB1, REXO2,
RRP15, AKAP10, GAR1, TMEM192, EIF2B1, HOXA9, RAD23A, SMYD4, THAP8, MIR3178, FRA10AC1, ATG3, TDRKH, FTCDNL1, WBP2NL, COX20, POLR1G, HPS3, FAABTP, AP1S2, METTL1, MLX, SQLE, MIR4519, SNORD12C,
CAND1, QTRT1, HOTAIRM1, GALNS, CEP43, TPP1, CAHM, ZBTB40, UBE2G2, XKR9, KIF20B, PRELID1, SF3B1, ADAT1, FAM86EP, CLN5, TMED7-TICAM2, CCNL1, DCAF11, CCT2, KIF2A, CYB5D1, CCT8, RABEP1, PPP1R14B,
NABP1, PYCR3, DDX19A, FAM3C, IARS1, WDR35, SHPK, COQ8A, USP28, RAB21, PUM1, CDCA7L, H1-10-AS1, HSD11B1L, MRM1, FBF1, METTL3, ACBD6, DEPDC1, COMMD3, SUGT1P3, KBTBD8, NFE2L1, VMP1, GPBP1,
HOXA5, EIF5A2, AIMP2, SMC1B, PRPF3, CGREF1, RWDD1, MRPL43, LENG9, RNMT, TBC1D13, PSME3, ERLIN1, PARL, ESF1, RAB4A, ITGB1, RFT1, SLC25A6, MFSD2A, ZDHHC16, VPS26A, ZFYVE26, SAP30, UQCRC2,
SLC25A13, SPCS1, NCK1, GIGYF2, ESYT1, ILF3, NOP56, SLC7A5P1, SLC25A10, ALKBH8, SUMO3, BOD1, UVSSA, RPS14, UBE2C, NAPA, CCT6A, LDHC, PITPNB, DNAJC30, FTSJ1, TRNT1, SNRPA, PPRC1, NARF,
TRIP6, FOXRED1, ISOC2, RAD9B, ZNF239, FBXO45, CCDC61, MIR320A, TK1, TAMM41, SLC7A2, TOR1A, TIPARP, PTPN13, PNO1, ETS2, GCSH, PPCS, ADCK1, RNASEK, RNF166, EXOSC1, CCDC191, ASXL2, SDAD1,
KCNH4, ALG1, SSX2IP, TASOR, TSR2, SAE1, RNF4, CEP68, TM9SF4, DNAJC8, DNAJC16, ADAMTS6, ATP6V0B, RUVBL1, ZNF789, UBAP2L, MEOX2, CAPN7, PSMD4, TRUB2, NUDT15, HTATIP2, HDAC5, BCKDHA, GTF2H3,
CYP51A1, CAMLG, PRAF2, MTHFD1, TNKS2, SLC37A3, SLC25A22, CR1L, DESI1, RPL39, SFXN2, TSN, CDK5RAP3, SNRPD1, RPL13, DEPDC7, DYM, GAK, SMNDC1, HSPE1-MOB4, MIR611, PCOTH, UCKL1, OTULIN, DDX51,
L2HGDH, PCM1, CFAP57, RPAIN, SLC25A36, UBFD1, TMEM185B, DENND6A, SRPRA, PM20D2, IPO7, LYRM4, PMVK, NPHP4, XPO1, STT3A, PIN4, PKN2, PSMA5, NBR2, SAYSD1, MRPL45P2, OSGEP, SKAP2, NHP2,
WASHC2EP, TAOK2, PPP4R3B, CFAP97, VTRNA2-1, HNRNPUL2, GMPPB, ATIC, SNAP29, CUTA, SUGT1, MYL12A, EIF3D, PRDX3, RNF145, STK4, CCNT1, RIOK2, LDHA, GAA, WDR90, EIF4A1, TMED10, VPS18, ZBTB25,
ALKBH4, PTBP1, AMZ2, THAP7-AS1, IRAK3, CENPU, ZNF331, ERCC6L, M6PR, ARRDC4, PTP4A2, GGACT, DIMT1, NOM1, SNX2, SMARCAD1, WASHC2A, TBC1D15, ZNF512, H2AZ1, APEH, KLHDC3, SMCR8, PARP3, ORAI2,
ZNF354B, MNT, RSL1D1, CBR1, ABCF3, SNF8, SCAP, UTP23, NAP1L4, RCHY1, HSPH1, RCAN1, ICE2, HACL2, ASH2L, FOXP4, CCDC40, RRAGC, HLCS, ANKRA2, KHK, TMEM116, SLC60A2, AVPI1, RPS24,
AFG3L2, GTF3A, PDIA5, RABGGTB, WWP2, GLRX5, BUB3, SNHG15, HIBADH, CARS2, GNS, HNRNPD, SH3TC1, DANCR, ORAI1, HELQ, STK17B, SLC30A5, URGCP, SNX17, DUS2, UBA6, ZNF510, SLC31A2, EXOC1,
RECQL, EIF3J, MICU2, ARL3, TAB1, UNC79, PPAN-P2RY11, DCAF16, ARHGAP12, TRIM45, HSPE1, CHP1, NSMCE2, AURKB, RMND1, SURF4, CD55, URB2, THAP6, AATF, PHF14, HOXD10, RNASEH1, QPCTL, RSPRY1,
CERS6, NUDT16, CCT4, KYAT3, RBX1, USP1, NOP58, FOXN2, GNL2, UFSP2, OBI1, POLR2L, CDC73, AP3M1, GOLGA5, WDR43, SLC35A5, STEAP1B, BNIP1, ZFAND4, CDC20, CEP135, SRM, EDF1, B3GAT3,
KDM3A, STAT1, CTHRC1, MRTO4, MIR212, NUDC, RPUSD4, TOP1, OIP5-AS1, MIR3928, CNTLN, MDH1B, HSF2BP, ATM, KDM4C, HIRIP3, TRAPPC2L, LRIG3, CNST, MND1, MET, CDK20, TAF6L, SLC36A4, NOP2,
COMMD3-BMI1, ACOT7, FITM2, ALDH4A1, MTPAP, PARP1, RPL10A, TAF12, WDR75, BCLAF1, H1-10, GLYR1, RPP38, CTBP2, ESM1, CIRBP, SLC7A5P2, ATG12, ATG14, CNDP2, DTWD1, ANGEL1, WASHC4, GABPB1, SPOP,
TCERG1, MRE11, RPS12, SASS6, AP1AR, TOMM5, MPHOSPH10, MDN1, DKC1, LARS1, NR3C2, FANCA, MRPS15, BCL6, PROSER1, CCDC47, VRK3, ATXN3, STAG3, FRMD8, THRAP3, MRPL15, GUF1, SLC6A15, NUAK2,
TSLIG3A, PRELID3A, CLCN7, GPX1, ZNF783, MCCC1, S100PBP, RIBC2, MEI1, LUC7L3, TEX10, LAP3, SEPHS2, CNPY2, HPD, MTHFR, USP2, ZNF3, SDF2L1, ALDOA, SPG11, CEP55, INTS6, YWHAQ, RCBTB1,
USO1, PAPOLA, SRSF1, TELO2, NSUN2, SNHG4, PWP1, MRPL3, URB1, ZNRF2, ABCA1, SLC37A4, DFFA, DDX31, PHF20, TRMT2A, POLD2, DXO, TSPAN4, FRAT2, BAX, TIMM10B, FANCF, FAM168B, DDX5,
RPL14, EBLN3P, COPZ1, KIF23, NXT1, FZD9, CAD, CYP2U1, GNPTG, CLK2, GPR180, ARMC10, HEATR1, ATF7IP, ZFP36L2, RAP1GDS1, HSPA9, UBE3D, TXLNA, ZNF146, DCTN5, RANBP2, LARP1B, ATL3, RPL13AP5,
VEZT, DNAJC11, COMMD4, LAMP1, ZC3H18, HOXB4, TBC1D17, UROD, PPA1, TTLL11, SNAI1, TESK2, AKR1A1, XPO4, AHI1, VPS11, ZMAT1, SUMF1, ZFYVE27, ANAPC1, CMTR2, TBK1, STARD9, ANKS3, ACSL3,
DNAAF4-CCPG1, FAM174B, DHODH, SEC14L1, NOP14, LIN52, CCT3, COMTD1, HMGN2, PLD6, BUD23, ATP5MC1, MAP2K1, TXNIP, DCAF1, GGA1, DNAAF10, SEC23IP, POLR3D, TIMM22, WDR53, METTL13, STRBP, SLC26A2, MIR4449,
CBX8, HSDL1, CHTF8, ACP1, NTMT1, RAB7A, ZNF256, SIRAL1, CHCHD4, POLR2E, IP6K1, TGFB2, ZBTB37, JMJD8, BABAM2, GK, CLTC, VPS36, UPF2, MYBL2, ANKRD12, GNB1L, RELL1, FARSB, EIF4E2,
NME6, CCDC34, SCAF11, PES1, TJP1, XXYLT1, ARMCX3, PMS2, ZFAT, FLCN, DNAJA3, CAGE1, ANAPC10, MRPS7, POLR3E, UBE2S, PAICS, THADA, POLE3, EBNA1BP2, PLEKHF2, BLOC1S3, ADIPOR2, HLTF, SRP19,
TRAP1, PHKG2, SRSF10, NEMP1, PYCR2, MRM3, FOXRED2, TTC3, CORO7-PAM16, CDK2AP2, RPL21, VPS33A, ABCA3, MAX, HOXA1, G6PC3, RAB10, TBCEL, ASPSCR1, COPS7A, SMYD5, MLH1, PGAP2, FBXW9, PIK3R3,
DVL2, CCNG2, RPL35, ZNF551, LMLN, FBXL2, GNA13, C2CD5, MCM8, ELOVL4, BCL7C, MFSD1, SCD, CLN6, TRIM59, HMOX1, ACAP2, HERPUD2, LATS2, MYO9A, MAPKAPK5, VDAC2, DDX50, TFB2M, EPM2AIP1,
SLC7A5, SLC43A1, ATP6V1E1, SURF6, THAP5, PCGF2, HERC5, SRP9, SNRPC, UBE3C, MMAB, UBA52, HOXA7, DERL3, CDK4, KLHL18, SC5D, RRP1B, GCDH, MAPRE1, GUCY1B1, ZDHHC5, ITFG2, TPD52L2, DYNC2I2,
BRCA2, SLC2A4, ARMC9, XPNPEP3, RAET1K, RIMKLB, RASAL2, PSMB3, ALDH3A2, GAPDH, SPRYD4, GLOD4, TOR3A, ATP5ME, WDR27, PSMC3, THOC5, CATSPERD, PEDS1-UBE2V1, APBB3, RBBP6, RNF44, EEF1AKMT3, PAK1IP1, RNF139,
TINF2, TMEM175, NME1, DCTN4

Experiment (factor, cell type, genome): MAX ENDOTHELIALCELLOFUMBILICALVEIN HG19
